Hysterical amnesia
Homo sapiens, DisGeNET, curated associations

UMLS: C0233750
Class: Mental or Behavioral Dysfunction

Associated genes (17):
- APP (amyloid beta precursor protein): score 0.30; CTD; 1 papers
- AVP (arginine vasopressin): score 0.30; CTD; 1 papers
- CSF2 (colony stimulating factor 2): score 0.30; CTD; 1 papers
- GNAI1 (G protein subunit alpha i1): score 0.30; CTD; 1 papers
- GNAI3 (G protein subunit alpha i3): score 0.30; CTD; 1 papers
- GRP (gastrin releasing peptide): score 0.30; CTD; 1 papers
- IL1A (interleukin 1 alpha): score 0.30; CTD; 1 papers
- IL2 (interleukin 2): score 0.30; CTD; 1 papers
- IL6 (interleukin 6): score 0.30; CTD; 1 papers
- NGF (nerve growth factor): score 0.30; CTD; 2 papers
- PDYN (prodynorphin): score 0.30; CTD; 1 papers
- POMC (proopiomelanocortin): score 0.30; CTD; 1 papers
- PREP (prolyl endopeptidase): score 0.30; CTD; 1 papers
- TAC1 (tachykinin precursor 1): score 0.30; CTD; 3 papers
- TRH (thyrotropin releasing hormone): score 0.30; CTD; 3 papers
- SIGMAR1 (sigma receptor chaperone 1): score 0.30; CTD; 1 papers
- HRH3 (histamine receptor H3): score 0.30; CTD; 1 papers
